Organism: Macaca mulatta
Source: Gene Ontology annotations
Aspect: molecular function
Evidence codes: IBA biological aspect of ancestor; IEA electronic annotation

Genes annotated directly (4):
- AFAP1L2 (actin filament associated protein 1 like 2): enables, IEA; IBA
- NRG1 (neuregulin 1): enables, IEA; IBA
- LOC114672614: enables, IBA
- A0A5F8A6W3: enables, IBA

Genes annotated directly: enables, IEA (8):
PRKCD, HTR2A, STAP1, PAK2, GRM5, EGFR, ERCC6, ERBB3

Further genes annotated to more specific terms (16):
AREG GREM1 ALK ALKAL2 ANGPT4 LTK VEGFA CCL5 AGRN DGKQ A0A1D5QE29 BTC ALKAL1 EREG HBEGF EGF

GO term: protein tyrosine kinase activator activity
Increases the activity of a protein tyrosine kinase, an enzyme which phosphorylates a tyrosyl phenolic group on a protein.
Identifier: GO:0030296
Parent terms: is a protein kinase activator activity
Child terms with annotated genes: transmembrane receptor protein tyrosine kinase activator activity (11); receptor signaling protein tyrosine kinase activator activity (5)
